Response to dsRNA (GO:0043331)
Homo sapiens, Enrichr library GO Biological Process 2026

Set type: genes annotated to a Gene Ontology biological process
Resource: http://www.geneontology.org/

Genes (25):
IFNA16, IFNA7, PDE12, TICAM1, IRAK3, IFNA17, IFNW1, IFNA6, IFNE, RIOK3, IFNA5, IFNK, IFNA2, TLR3, RFTN1, RIGI, PMAIP1, IFNA13, IFNB1, IFNA8, IFNA10, IFNA14, IFNA4, SLC3A2, IFNA21
